# TG(16:1(9Z)/20:5(5Z,8Z,11Z,14Z,17Z)/22:4(7Z,10Z,13Z,16Z))

Organism: Homo sapiens
Source: Harmonizome dataset HMDB Metabolites of Enzymes
Set type: metabolite
Association: protein-metabolite associations by manual literature curation
Measurement: association by literature curation

Genes (34):
- MOGAT1 (monoacylglycerol O-acyltransferase 1)
- LIPC (lipase C, hepatic type)
- CETP (cholesteryl ester transfer protein)
- PNLIP (pancreatic lipase)
- CEL (carboxyl ester lipase)
- APOA1 (apolipoprotein A1)
- APOA5 (apolipoprotein A5)
- LPL (lipoprotein lipase)
- DGAT2 (diacylglycerol O-acyltransferase 2)
- PLB1 (phospholipase B1)
- MTTP (microsomal triglyceride transfer protein)
- P4HB (prolyl 4-hydroxylase subunit beta)
- CPT2 (carnitine palmitoyltransferase 2)
- APOC3 (apolipoprotein C3)
- CPT1B (carnitine palmitoyltransferase 1B)
- LIPE (lipase E, hormone sensitive type)
- LIPF (lipase F, gastric type)
- APOA4 (apolipoprotein A4)
- LIPA (lipase A, lysosomal acid type)
- CES1 (carboxylesterase 1)
- DGAT1 (diacylglycerol O-acyltransferase 1)
- SLC27A1 (solute carrier family 27 member 1)
- APOB (apolipoprotein B)
- LIPG (lipase G, endothelial type)
- PNLIPRP1 (pancreatic lipase related protein 1)
- MOGAT2 (monoacylglycerol O-acyltransferase 2)
- CD36 (CD36 molecule (CD36 blood group))
- APOE (apolipoprotein E)
- MOGAT3 (monoacylglycerol O-acyltransferase 3)
- PNLIPRP2 (pancreatic lipase related protein 2 (gene/pseudogene))
- PNPLA3 (patatin like domain 3, 1-acylglycerol-3-phosphate O-acyltransferase)
- MGLL (monoglyceride lipase)
- PNPLA4 (patatin like domain 4, phospholipase and triacylglycerol lipase)
- CPT1A (carnitine palmitoyltransferase 1A)

Link: http://www.hmdb.ca/metabolites/HMDB48998
